Organism: Mus musculus
Source: Gene Ontology annotations
Aspect: biological process
Evidence codes: IDA direct assay

Genes annotated directly (1):
- Fap (fibroblast activation protein): involved in, IDA PMID:15133496

GO term: melanocyte apoptotic process
Any apoptotic process in a melanocyte, the main structural component of the epidermis.
Identifier: GO:1902362
Parent terms: is a apoptotic process
